tbx6
Homo sapiens, Harmonizome dataset GeneRIF Biological Term Annotations

T-box 6. This gene is a member of a phylogenetically conserved family of genes that share a common DNA-binding domain, the T-box. T-box genes encode transcription factors involved in the regulation of developmental processes. Knockout studies in mice indicate that this gene is important for specification of paraxial mesoderm structures. [provided by RefSeq, Aug 2008] (NCBI Entrez Gene Database, 6911)

Set type: biological term
Association: gene-biological term associations from literature-supported statements describing functions of genes
Measurement: association by literature curation

Genes (2):
LHX1, TBX6
